Organism: Mus musculus
Source: miEAA, GO Annotations indirect mature

microRNAs (1):
mmu-miR-7a-5p

microRNA set: regulation of base-excision repair (GO:1905051)
